B cell receptor complex
Macaca mulatta, Gene Ontology annotations

An immunoglobulin complex that is present in the plasma membrane of B cells and that in its canonical form is composed of two identical immunoglobulin heavy chains and two identical immunoglobulin light chains and a signaling subunit, a heterodimer of the Ig-alpha and Ig-beta proteins.

Identifier: GO:0019815
Synonyms: B lymphocyte receptor complex; B-cell receptor complex; B-lymphocyte receptor complex; BCR complex; immunoglobulin complex, membrane bound
Parent terms: is a immunoglobulin complex; is a plasma membrane signaling receptor complex
Child terms with annotated genes: IgM B cell receptor complex (2)
Aspect: cellular component
Evidence codes: IBA biological aspect of ancestor; IEA electronic annotation

Genes annotated directly (4):
- LIME1 (Lck interacting transmembrane adaptor 1): part of, IBA; IEA
- CD79B (CD79b molecule): part of, IEA; IBA
- CD79A (CD79a molecule): part of, IBA; IEA
- SYK (spleen associated tyrosine kinase): part of, IEA
